Organism: Homo sapiens
Source: Probes & Drugs

Targets (8):
- PRKCA (protein kinase C alpha): biochemical pActivity 6.23
- PRKCB (protein kinase C beta): biochemical pActivity 7.5
- PRKCD (protein kinase C delta): biochemical pActivity 6.23
- PRKCE (protein kinase C epsilon): biochemical pActivity 6.23
- PRKCG (protein kinase C gamma): biochemical pActivity 6.23
- PRKCH (protein kinase C eta): biochemical pActivity 6.23
- PRKCQ (protein kinase C theta): biochemical pActivity 6.23
- PRKCZ (protein kinase C zeta): biochemical pActivity 6.23

Compound: LY-326449
